serum response element binding
Homo sapiens, Gene Ontology annotations

Binding to a serum response element (SRE), a short sequence with dyad symmetry found in the promoters of some of the cellular immediate-early genes, regulated by serum.

Identifier: GO:0010736
Parent terms: is a RNA polymerase II cis-regulatory region sequence-specific DNA binding
Aspect: molecular function
Evidence codes: IBA biological aspect of ancestor; IDA direct assay; IEA electronic annotation

Genes annotated directly (1):
- SRF (serum response factor): enables, IDA (occurs in myoblast; part of positive regulation of miRNA transcription) PMID:23764775; IDA PMID:3203386; IBA; IEA
